# midbrain neural tube

Organism: Danio rerio
Source: FishEnrichr library Phenotype GeneRIF
Set type: genes linked to the term through PubMed papers that mention both

Genes (13):
lhx2b, lgr4, her4.2, lhx9, shha, plxnb2b, mab21l2, plxnb2a.1, brd2a, lgr6, pax6a, draxina, mab21l1
